Organism: Rattus norvegicus
Source: Alliance of Genome Resources disease annotations
Evidence codes: IEA electronic annotation

Associated genes (1):
- Rnf31 (ring finger protein 31): implicated via orthology, IEA based on RNF31 (Hsa)

Disease: immunodeficiency 115
A primary immunodeficiency disease that is characterized by the onset of symptoms of immune dysregulation in early infancy and that has material basis in homozygous or compound heterozygous mutation in the RNF31 gene on chromosome 14q11.
Identifier: DOID:0061081
Synonyms: IMD115; immunodeficiency 115 with autoinflammation
Parent terms: is a autosomal recessive disease; is a Hereditary Autoinflammatory Diseases
